X-linked lissencephaly 1
Rattus norvegicus, Rat Genome Database disease ontology annotations

A lissencephaly characterized by classic lissencephaly and intellectual disability in males that has material basis in mutation in DCX on chromosome Xq23.

Identifier: DOID:0112239
Synonyms: DCX-RELATED DISORDER; lissencephalies type 1; lissencephaly 1; lissencephaly type 1; lissencephaly type 1 due to doublecortin gene mutation; LISX1
Parent terms: is a lissencephaly; is a X-linked monogenic disease
Evidence codes: ISO sequence orthology

Genes annotated directly (2):
- Dcx (doublecortin): ISO from OMIM; ISO from ClinVar PMID:10369164
- Pafah1b1 (platelet-activating factor acetylhydrolase 1b, regulatory subunit 1): ISO from ClinVar PMID:11115846
